Disease: cyclic hematopoiesis
Species: Xenopus tropicalis
Database: Alliance of Genome Resources disease annotations
Description: A rare disease characterized by regular 21-day cyclic fluctuations in the number of blood neutrophils, monocytes, eosinophils, lymphocytes, platelets, and reticulocytes. The recurrent severe neutropenia causes patients to experience periodic symptoms of fever, malaise, mucosal ulcers, and, rarely, life-threatening infections. (OMIM)
Identifier: DOID:5339
Synonyms: cyclic agranulocytosis; cyclical neutropenia; cyclic leucopenia; cyclic neutropenia; periodic neutropenia
Parent terms: is a neutropenia
Evidence codes: IEA electronic annotation

Associated genes (1):
- prtn3 (proteinase 3): implicated via orthology, IEA based on ELANE (Hsa)
